Factor: BRPF3 (bromodomain and PHD finger containing 3)
Organism: Homo sapiens
Source: GTRD 20.06 (part 4 of 4)
Method: at least one ChIP-seq meta-cluster of the factor in the promoter, -1000 to +100 bp from the transcription start site

Bound genes, continued:
ACO1 AFG3L2 HDAC3 NOSIP USP42 USP21 LMO2 LINC01775 BX284668.6 ENSG00000267168 FASTKD1 SPEF2 ENSG00000263307 CFAP298 CACNG8 MCPH1-DT TAF1A RILP PPP2R2D VPS8 ENSG00000262879 SNORD24 RPP25L SERINC4 ENSG00000230091
IPO4 ERO1B ZNF653 TMEM126B ARID5B MT-TY SMAD7 DENND2B UBA3 B3GALT4 ITGA7 ARHGAP22 WAS BHLHE40 CTNS SLC35A1 AC108142.1 ENSG00000205534 ENSG00000260342 ENSG00000159216 ZBTB44-DT PABPC4 EMG1-1 TRIM52 DMKN
DLX2-DT ENSG00000255508 PAN2 DIP2B TBCD RIN1 TK2 VCPKMT SNX13 TYRO3 LOC124901405 MAK16 IRF2 PPP1R3D ARHGEF3 ENSG00000227799 PITX1-AS1 LOC105371430 LINC02482 ENSG00000245112 POLR2J4 SUPV3L1 SZRD1 ISL1 DCTN1
THAP9-AS1 LINC02018 PFN4 SLCO3A1 ZNF41 PRKDC KLHL17 GOT1 TRAPPC2L LGR4-AS1 AC131235.3 GTPBP2 AC100778.2 MYEOV AC023509.3 PAX2 SLC1A5 ZNF2 ARHGAP9 TBC1D14 SPPL3 CYP39A1 ENSG00000178636 NADSYN1 HLA-Z
GATD1-DT ARSD PJA1 TRAPPC2B SLC38A2 ENSG00000277602 IRAK1BP1 CBLL1-AS1 CEP104 ENSG00000233547 DHX15 ZNF618 ATM RAMP1 RUNDC1 SLC9D1 ENSG00000273106 ENSG00000267239 MAD2L1BP CSGALNACT2-DT GALNT18 RNF24 ENSG00000239881 KIF21A DEPDC5
FZR1 NBPF9 TAF5L CREBZF BROX AIP AL157813.1 COPZ2 CEP290 SYCE3 ZNF384 EFNA1 SETDB1 EXTL3-AS1 NPHP4 DBR1 SLC25A5-AS1 FOXF1 CTPS2 NBEAL2 MON1B TMEM64 ENSG00000272273 HAUS8 AC115618.1
CFL2 ENSG00000223734 H2AZ2-DT ITPRIP OLMALINC NUFIP2 SLC12A7 LCA5 POLD4 ANKRD54 SNORA17A RLIG1 PSMA4 ARF4 ATAD3A CHCHD4 ZNRF2 DNAJB5-DT SMIM13 ATP23 PLOD1 BCORL1 AC018809.1 LEPROTL1 SLC26A11
AP5B1 SDR39U1 NDUFS7 UBE2V1 HNRNPUL1 AC120498.9 MFSD6 RFT1 CALM3 CHST12 CIDEB SNAI1 RPL23AP79 ENSG00000255872 ANKRD33B NKAIN4 LINC01336 ZFP36 ADAM15 NUP50-DT MED13 ENSG00000237276 PSME3 LEKR1 AC211476.2
ESR2 CDKN2B-AS1 SLF2 UPP2 SLC35A5 AXIN2 AC073314.1 ATG4C ENSG00000280152 MRPS11 USP45 ENSG00000223508 NPM2 DNAJB5 MKLN1-AS CDK9 ZNF32 LOC122526780 IMPDH1 MEIS2 AL512598.1 ZMPSTE24 AC008438.2 MIR6090 CYB561
SBF1 AC092807.3 MCL1 SEPSECS RNF135 RABGGTB MIP EFCAB5 SDHC NFU1 SUPT4H1 ARHGEF1 PPP4R4 AC135178.4 AC008443.4 PPCS ENSG00000224358 NT5DC1 PDE6D SNORD58A PBX4 ATRAID TLNRD1 COQ8A NOP10
ENSG00000269476 XPO7 RNF38 NDRG3 CPTP PDCD10 ENSG00000244513 FADS3 POGLUT1 EEF2KMT TJAP1 SANBR AC004771.4 NME1-NME2 YTHDC1 AC007834.1 WDR18 DGCR8 RFFL MIR615 HMX3 XYLT2 PIGQ PRH1-PRR4 TBL2
TRAPPC14 TOP3B LOC124906339 ENSG00000260572 MIR6508 EXOG AC104123.1 RIOK1 SYTL4 SPATA41 NDUFA2 POMK ARHGAP42 CARNMT1 AC013731.1 RBKS PTK2 HLA-B MIS12 TEX9 CPLX1 NAPRT MCM8 ENSG00000213344 PNKP
PCOLCE MRPL22 ST3GAL1 C1orf159 ORMDL2 PSMG1 CCNB1IP1 NCKAP5L MTDH IKZF2 RBM15-AS1 DUBR CHD2 SF3B5 AP006287.2 ZC2HC1A ENSG00000240790 RND3 CCDC110 ARHGAP29-AS1 PAWR LINC02210 MIEF1 DPF3 ALMS1
STK17B KPNA4 DYNLT1 CMTM3 FJX1 SNRNP27 ACOT7 UBE2Z ACTR8 ITPRID2 ENSG00000255104 IRF2BP2 PET100 ZDBF2 MICB CARD8 EXOSC4 UGP2 PDK1 MBNL1 UPF3A E2F5 ADIPOR1 EFHD2 OTUB1
MTO1 SRP68 LRRC8A MEF2D SLC67A1 SOS2 GID4 ENSG00000256073 ARHGDIA KAT6B UPK2 ME3 LOC124903852 SUGP1 ERCC6L2 ZFAND2A CIRSR PPAN STMP1 DTD1 PCNX3 MIR3178 PEX11G EXOC8 TMEM97
PSMD3 RAD51C XXYLT1 PHF23 CENPQ IQSEC1 C12orf76 CCNJL CFAP410 MIR4674 SERGEF IKZF5 CANT1 ADAM9 SYT11 SYNGR2 SRPRA RP9 SMARCC1 SERPINI1 CCDC157 PANK2 SH2B1 ENSG00000232104 CA11
CYC1 DESI2 ARID3A TTC16 MED1 BDH1 LRRC14 FRG1BP ENSG00000270332 STXBP1 MRS2 SPATA13 KIAA0513 QTRT2 CES2 MGST1 BMPR2 RPL29 ENSG00000224043 MED26 GRM8 RASL11A CDIN1 TAF1C ZNF79
FHIP1A SQLE ENSG00000273784 ENSG00000244573 SLC52A2 TMEM134 MAP6D1 ELP3 DDX11 HSD17B14 KATNB1 ABCD3 KDSR B3GNT9 ENSG00000224647 BICRA PPTC7 SMNDC1 FAF1 SSNA1 DEPDC1B B4GALT7 ZNF580 KANK2 FGFRL1
GNB5 GSTO2 PRKCZ-DT ITSN2 CLNS1A GLS2 ENSG00000166848 NINJ1 SPATA1 NIPAL2 CCDC122 STAT1 KANSL1 NUTM1 RAB26 GART BZW1-AS1 MAP3K1 RUSC1-AS1 RAVER1 PQBP1 NCBP1 MRTFA HILPDA-AS1 SEMA4G
IKBKB ENSG00000272869 TMEM65 SLC9B2 EIPR1 DNAJC12 TAP2 ARMC5 PRSS22 C12orf75 INPP5B ATG14 ENSG00000204860 SCARA3 ENSG00000255198 NKIRAS2 POLR3B CNIH4 ARK2C GHDC ENGASE DCAF6 HIST2H2AA3 ENSG00000259053 ADHFE1
PDE5A C8G ITPKC AC008735.2 FBH1 GSE1 SLC41A1 EIF3M APTX RIDA CAMK2D ENSG00000226314 GVQW3 ZBTB38 UBR1 ZNF778-DT PHF5A RASGRP2 AIF1L ZC3H4 HTD2 SLC2A4 CCDC191 HOXB9 MBLAC2
HEMK1 FBXO42 TMEM187 NEURL4 MAN1B1-DT AL117332.1 AC027644.3 ZGPAT ASAP1 HNF4G AC013394.1 JAK3 ENSG00000256028 CTR9 HEXA-AS1 VHL TRIM44 BRD8 BET1L CLCN6 SELENOF DMXL1 REXO5 KHK TUT7
AC091564.6 AC019257.2 AL139288.1 METTL13 MRPL48 AC092119.3 ST3GAL2 GOT1-DT ZNF749 MRPL20-AS1 STX3 ZNF892 DNAJC4 AP5Z1 AC242842.1 ACOT2 OXNAD1 JPT1 MDH1B ZNF44 RPS25 TGFA TMEM229B CWC25 CDAN1
CGGBP1 CDR2-DT DEPDC1-AS1 TCHP MAP4K2 SLCO5A1 RBBP6 NAT10 CACUL1 COX10 NBEAL1 TP53BP1 CSK ENSG00000213888 FRS3 SETD9 MIR4449 LURAP1L SHLD1 ETV4 NUTF2 NIP7 NADK CCDC86 TRAPPC1
FAM174A-DT RHOF AP1S3 TM2D3 ZFHX3 AGPS-DT CABP1 AP2A2 RNU7-1 NUCB2 EHBP1L1 ZNF620 DYNLT2 ENSG00000233058 EMC9 SLC39A6 ENSG00000280734 STIM2-AS1 PNPLA2 CSRP2 BTF3 DCXR-DT GIN1 ENSG00000223653 ADAMTS7P4
WEE2-AS1 ATG101 ZNF827 PRRT2 NKRF FAAP20 AP004609.3 ACACA SACK1G ENSG00000262728 HESX1 OTUD4 TRIB3 BCL2L13 ENSG00000116957 LOC101928924 PEX14 SLC27A4 SLIRP ENSG00000263237 ZNF225 MED16 NR2C1 AC005972.1 RTN4RL2
AC114956.3 RPS6KB2 ACOX1 ENSG00000251298 VAMP8 DMTF1 RNF217 G3BP1 TNPO1 TMEM242 DEF8 SLC37A4 AC007493.2 POLR2G RAD17 IRF2-DT ENSG00000258457 LDHA RFXANK SNORA74D TWNK LIMCH1 NAP1L1 CNOT8 SOCS7
SLC3A2 SETD6 UBAC1 VRTN SNHG20 LRRC42 ADD3 PEBP1 UROS NCKIPSD TMEM43 IAH1 EI24 ZDHHC7 AC009097.4 ZNF460 RNF157 KLC4 LOC105372480 TESMIN FBXL19-AS1 HSPA4 SEC16A ANP32E SEC31A
SNX30-DT VPS13A-AS1 ARFIP1 WRNIP1 AATBC SPCS1 PDE8A IDH3G ENSG00000141979 Z98752.4 LOC124906712 NFIX ENSG00000213904 SUPT16H PAQR8 COBLL1 ENSG00000271099 KYAT3 GRN MAP3K2 ACTR2 SELENOW TFIP11-DT FZD4-DT C2orf68
TMEM138 ZNF264 MOSPD1 AC008608.2 SLC4A7 CLK2 ZNF717 ERLIN2 ITPKB UBR4 GAS6-DT CALR PEF1 KDELR2 ACP2 CPNE1 SHMT2 PLIN2 MTR AL450344.3 COQ8B FZD6 ENSG00000240050 LEF1 ZNF227
PPP6R1 MED8 ENSG00000225880 PUF60 ENSG00000274430 GGH GSKIP TP53INP2 GIPC1 MSANTD2 ENSG00000230641 ANKRD13C-DT AC074044.1 FLVCR1 DNAJB1 EIF1B CEBPA-DT AC005540.1 VPS9D1-AS1 RBMS2 RGS11 SLC25A28 ZBTB20 ENSG00000188223 KRT18P55
IFT54 CCSER2 ZBTB1 EP300-AS1 NQO2-AS1 RN7SK OSCAR AC073842.2 NDUFA7 FBXL14 LINC01117 ZNF709 VPS39 CLTB EIF5B MYO1C TP53TG5 RPS15 TMEM9B CA5BP1 SLC12A9 CREB3L2 ACVR1 AP003068.1 TRPM6
TNFRSF10A RAP1GDS1 CCT6B DTWD1 GORASP1 PPP3CB EPHX1 ARHGAP5 HSPB1 FAM120C AC093512.1 ENSG00000237854 ENDOV POP5 NFIB BDP1 METTL23 AL031665.2 DRC9 AMIGO1 CCDC22 SYNJ2 ASB7 CFL1 ARHGAP10
SYT7 ZNF843 QTMAN CAPN5 TYK2 YWHAZ PIP5K1C HOXB7 ZBTB26 USP7 ESYT1 ENSG00000227946 IL32 CDCA5 ETV1 TXNDC12 PPM1B PALB2 CPZ NAT9 SMG7-AS1 NRBP1 LRR1 NBPF12 ADARB1
C12orf43 UBE2D3 ENSG00000250299 MTMR2 PPIL6 USP38-DT PSD3 PPP2R5D TIAL1 ARID5A TECR RBM45 BUD13-DT WDR46 C1orf53 CBR4 EIF3G ENSG00000179362 MTATP8P1 CBX3 PFKP PSMD9 UNKL DSCC1 PARPBP
MSL1 AC135048.3 CD44 THUMPD2 RPL32 ZSCAN25 FRYL SPAG1 SNORD30 C12orf57 JMJD4 OSGEP H4C1 ELP1 RGS4 CDC42BPA SRGAP3 CTSV MRPL24 FAN1 NCBP2 ARGLU1 MPP2 COMMD5 AC105935.1
YY1AP1 SPAST CTNNA1 DOC2B UBTD2 LOC124904039 TMEM70 YJU2B MYADM COPRS ARHGEF10L TMCO1 BMP2 PNRC1 TINF2 SCAP ENSG00000257489 COX4I1 ENSG00000283179 NEK8 SYMPK BMS1P1 Z93930.2 AP000769.2 MAP3K7
MIA2 PRKAR2A ZNF596 SH3GL1 IREB2 H3-3A PIGP SMIM10L1 CDKN2AIP SNORA61 LINC00662 RN7SL346P AC020765.2 ZNF248 UEVLD PMAIP1 GEMIN2 MFGE8 AL359397.1 FAABTP RBPMS-AS1 RANGRF RBM8A MIR2113HG NSUN2
AC130343.2 FERRY3 RHEB ADD3-AS1 PMF1 RRN3P1 TOPBP1 MBD3L1 FHL1P1 NKAIN1 ENSG00000224505 SNORD4A ENSG00000239828 ENSG00000151611 AMOTL2 RAPGEF3 SARNP RANBP9 ADAMTS6 MUC1 CINP ANGPTL4 HNRNPAB IRF3 IGFL4
DNPEP-AS1 ACAD9 PUS10 ENSG00000137843 LINC02709 UQCR10 TTC12 SIAH1 UNC93B1 SNRPG ENSG00000272525 ABCE1 CCDC51 SCRT1 NEDD8 ZNF337 CHKB-CPT1B ENSG00000231304 SNORD46 DIAPH1 ENSG00000223473 DCBLD2 DNAJB13 ZBTB14 BNC2
ENSG00000235159 AC245014.1 AAK1 TMEM203 ENSG00000224897 SNORD14D TYMP INAVA TLK1 IFIT5 AKAP17A NOL11 ELMOD2 MT-TH ENSG00000249996 MIR4754 MAP3K3 EOGT PGAM5 CIBAR1 ORMDL1 ANKRD10 CDC42BPG CCDC125 ENSG00000263020
DKC1 ENSG00000277967 ENSG00000272896 CD320 SMC3 HMGCS1 TMUB2 PLPP5 FAM76B ANKHD1 UFD1-AS1 AC080075.1 MIR762HG CRACR2A ACBD5 ZNF19 CSPP1 GTF2H2C ABCC5 PGBD1 ENSG00000242073 ENSG00000258677 CASP9 ALDOA UMAD1
ENSG00000269646 SIDT2 NCAPD3 FBXO30 XAB2 SLC7A7 COMMD10 RAB40C ENSG00000225727 ENSG00000196295 FOS ENSG00000257830 ATL2 FLJ30679 ST6GALNAC4 HYAL2 ATP5F1E DAAM1 KLF3 E2F6 CERT1 NDRG1 HES4 SNORA13 PCGF2
RAP2A AC093152.1 CDK13 INSR ENSG00000267120 LARP7 ADM AL365436.2 UTP14A HK2 POGLUT2 ENSG00000242242 BCAS3 PPP1R14B KLF10 AC112236.2 CORO2A FAM111A-DT ADGRE3 SLC25A27 TRAK2 ZCCHC24 ZC3H18 LOC105373974 RASGRP3
CLEC16A NARS2 MXD4 ACAA2 CCZ1B ENSG00000140650 CEBPD IFT46 WRAP73 RNU6-293P ENSG00000267595 TXNDC9 SHC4 MAGOH ANG TMEM18-DT FUBP3 ENSG00000233672 CDCA7L SLC25A12 WNK2 SNORD45C PALM3 AP005264.1 CCNG2
ENSG00000258446 SPTBN1 C1R KIF1C ENSG00000260565 ATF7IP SH3BGRL3 PELI2 SH3BP2 KIF2A HOXC9 PPP3R1 ZNF697 CHCHD10 ESCO2 LPIN3 PDGFA MSMP SARS2 ERRFI1 PIR PTRH1 TBC1D9B INO80 SELENOI
NCAPH2 SLC25A3 DRC10 TMEM222 FZD7 MAP3K11 MAPK1 TMOD2 ENSG00000279602 ENSG00000220804 SIGIRR NAA20 PEX12 WWP1-AS1 ILDR2 ENSG00000253172 LOC124900339 ORC3 MRPL40 ENSG00000115239 EEF1A1 TAX1BP1 PARP9 ERAL1 AC009133.4
PLPP2 PTPN23 ENSG00000245059 TIMM17B SLC38A4-AS1 VASN AEBP2 ARAP2-AS1 CASD1 SIAE GM2A FRG1-DT NUDT1 ENSG00000267001 HDAC1 ANKRD13A MINDY2 CPVL ROBO1 GSR CD151 PPP1R26 DTNBP1 HJV LINC02288
ENSG00000260281 EEF1A1P23 FAM185A NPRL2 FMNL2 MSMO1 PITPNA SLC39A11 STARD3NL RNF41 TRNAU1AP STMN3 SEMA4F MILIP TRIM37 GCA SNORD45A XRCC2 MIR762 RPS2 ST7-OT4 MYO5C RSPRY1 RBPJ USHBP1
CSNK1A1 ADI1 AC022509.3 MRPL16 ZNF521 PRR3 NT5E DHODH RIOX2 FBXL19 LSM1 BET1 ACOX2 TENM3 NME1 SPRTN COG5 ENSG00000279259 RPL36AL BAX STRADB RUNX2 POLR2J3-UPK3BL2 LGR4 RNF2
AC004839.2 RPGRIP1L MAGI1 CLPX PSMC3IP ENSG00000240063 ZNF71 METTL15 SNHG1 LIN52 AL138831.1 EPS15L1 TMSB4XP4 ENSG00000181135 SYT17 ST13 AC010504.1 BAHCC1 ENSG00000225981 SAXO1 KCTD13 KMT2A RDH13 ACYP1 TCIRG1
SMIM30 AC021016.3 GOSR1 POMGNT2 AC107308.1 MT-TQ PACSIN2 SLBP LINC01600 EXOSC9 HNRNPA3 KTN1 DIP2C FOSL2 RBM7 ENSG00000267348 WWC2 ZNF350 ENSG00000244479 CCDC124 ANKRD36B THAP5 GPHRA ZNF76 RPS23
CELSR2 VMAC DPH6 FOXJ3 ZNF189 HELLS AC092295.1 ATMIN MEAF6 ZYX MINDY1 ENSG00000233246 CDK11B RPS6KA5 SPESP1 MYO18A RNVU1-7 TBC1D8 HSPE1-MOB4 CHP1 ASB1 BCL2L2-PABPN1 SEPTIN5 ATP6V0D1-DT ARHGAP1
H2BC10 HERC4 NMD3 UNC79 MYRIP SCAMP5 DNM1L MTCP1 ZNF763 TMT1B AC087623.2 SLC6A8 PLEKHJ1 TOMM22 KAT8 RAI1 USP7-AS1 KIF16B GUCD1 GNB1 LINC00910 NBPF11 CROT DNAJB11 MYO19
SAMD8 CCN1 ZFPL1 ENSG00000275559 PHACTR2 WASHC4 WDR81 HADHB EIF5 ZNF106 MECOM ENSG00000277524 GTF3C2 AP001107.3 ENSG00000269590 SNORD43 CADM4 AC008572.1 RCHY1 MAEL PHLPP2 WDR11-DT CIAPIN1 DUSP11 POLR1HASP
CPSF1 DVL3 ENSG00000260493 ALKBH8 FZD2 ENSG00000274922 P2RX5-TAX1BP3 SAXO2 H2BC12 MYL12A ENSG00000261220 GOLPH3 NR3C2 AC020910.5 POLG HDHD5 DNMT1 RHBDL3 OIP5 TMEM18 PTDSS1 FBXO4 PIERCE1 KLHL27 ENSG00000257135
IFFO2 MIOS LARS2 ENSG00000276302 CUX1 SCARF1 SPOPL XRRA1 AC091564.2 ENSG00000272523 ZNF791 PKP3 THOC1 AC116021.1 SIRT3 CTNNBL1 SUOX SYAP1 ENSG00000253603 RMDN2 MRPL14 FBXL8 NANOS3 CAPG CRLF3
KREMEN2 ENSG00000283332 FCSK NEK6 MDH2 ATXN3 ZNF558 ACADSB NDOR1 ARSJ TOR1AIP2 FEM1B MRPL9 THOC3 MGAT4A PSIP1 MIR6781 ATP2A1 EIF4EBP1 MCTP2 BTN2A2 STYXL1 RAB15 SLC20A2 ST6GALNAC6
LOC100288637 AC134349.1 TAF6 KCTD5 RC3H2 CYP51A1 UTP23 VAC14 CWC27 BRAT1 SLCO5A1-AS1 HNRNPD BOK ENSG00000270761 TSNAX-DISC1 SNORA14B ENSG00000283233 PIP4P1 UQCRC2 DNAJA2 WNT10A PDZD11 ZHX1 ZNF702P CAMK1D
ENSG00000235944 EWSAT1 ABHD6 OAZ2 DDAH2 MIR6833 IMMP1L GSK3B GTSE1 BBS7-DT TMEM33 SNORA84 CCND3 KCTD1 H2BC15 COMMD1 ITPR3 PRSS27 ENSG00000279840 SRM MAFF FOXN2 AUNIP PPP1R14B-AS1 HYMAI
SAP30BP FAM174A AC093503.1 NBPF14 MYL9 LINC01126 ENSG00000271888 PRXL2C ZCCHC4 RYK PEDS1 EMC8 IFT74-AS1 HDAC10 RAB6A KCNC4-DT RNF32-DT CALR3 ENSG00000259132 SAMTOR PIWIL4 DNAAF4-CCPG1 PIP4K2A STAU2 DISC1
ZNF260 ITCH ECSIT PRC1 PCGF6 EIF4EBP2 RPA1 B4GALT5 USP30 RTN4IP1 BCRP8 NGEF STOML1 PNPLA3 AIRIM AC068418.1 TMEM253 HERPUD2-AS1 TSSK6 H3C6 DHRS1 TMEM135 MBP SQSTM1 POGK
CPEB2 ENSG00000231881 ANKH ZSCAN31 ENSG00000258982 MRTO4 PTK6 SHBG BTN2A3P TUBD1 PICK1 TBC1D1 AL031432.3 ENSG00000064489 ACVR1B NELFE USP36 RAP1B REV3L TOMM6 ST6GALNAC2 LRRC1 UBC TRIAP1 TUBGCP6
MYORG RAD9A LMBR1 RAB4A-AS1 ODAD3 SLC2A14 RPL35 SPACA9 ZNF704 SLC39A9 YWHAH-AS1 SYNRG ACSL3 MED27 EHHADH RAB12 CIB2 ANKRD11 NDUFA6-DT CAMK2G AC010654.1 LOC100652758 C1orf50 MT-TA CLSTN3
ZNF561 ZNF174 N4BP2L2 RPS6KL1 DTX4 AKNAD1 CDC5L KPNB1-DT LTBP4 RNASE4 WDR83 AMMECR1L CLN8 ENSG00000270982 JTB ORAI1 AP3M1 SLC12A2-DT OVCA2 CTU2 NACC2 RBM6 ENSG00000278144 TPMT MFAP3
SRSF1 ZMYM6 ZFAND3-DT ECI2-DT DHRS3 ARL2BP PTGR3 ENSG00000275294 C17orf114 ALG6 PACRGL PDCD6IP LRRC8B ERICH1 FAM219B GADD45G SLC25A29 CD2AP CNOT3 PRDX5 STK25 MITD1 FUT8 IKBKE ARF5
ENSG00000231856 KDM5C DHDH TMEM17 CDC37L1 TEPSIN PRIMPOL IDH2 PLEKHA4 C20orf96 RPL5 CCDC3 DUSP14 ACAD8 ZFPM1 R3HDM2 POU2F2 DUS4L FAM120B SLC39A7 DNAJC30 ADSL ACBD4 NUSAP1 ENSG00000257052
PRKRA WDR43 ENSG00000254483 SNHG29 RANBP3 ENSG00000272384 FAM47E JOSD1 RELT RSPH1 CBFB CCR10 MRPL55 PUM3 SLC39A3 CYP2U1 B4GALNT3 COX18 SPPL2B ENSG00000233797 NSUN4 MTRR HDAC11-AS1 NONO SF3B6
LINC00652 AL158152.2 B3GNT5 ENSG00000234336 KLHL9 Z94721.1 PAN3 ENSG00000246889 KCTD9 TSNARE1 HSD17B8 AZGP1P2 ZMYND19 ENSG00000278993 FCHO2 SPMIP4 CREB3 DUSP28 HHAT TM4SF1 BLCAP VMA12 ENSG00000279075 PRELID3BP5 SLC16A10
NDNF MIMS1 VPS13B-DT TYW5 DBT KLHL10 LTV1 DCTPP1 PIF1 NAPG SCAI TWF1 KIF12 DUSP4 ENSG00000196605 RNF139 FAM217B ZNF24 ALS2 AC138811.1 RAB20 ERGIC3 TSR1 ENSG00000120341 CNST
INVS ARID3B LITATS1 ZBED3-AS1 RNF20 LOC100506235 RAD51 ENSG00000254779 CITED1 DARS2 EMC1-AS1 TAPBPL SSRP1 MIR583 KBTBD11-OT1 NOL6 MCCC1 CREBBP IFI27L1 ENSG00000260714 SLC2A1-DT ITGA3 FASTKD3 STARD9 BAZ2A
RAE1 TSEN15 UBQLN4 OSTF1 MIER1 GSTZ1 GON4L AD000671.3 DCTD SAMD15 KMT2D CXCL16 CYP2R1 MICOS13 ENSG00000258325 RNU6-9 MRPL28 C2orf76 STXBP3 NIT1 CDK11A ENSG00000197536 B3GALNT2 ASH1L PARD6G-AS1
PRDM5 AP003068.3 UBFD1 LPGAT1-AS1 MRPS30 DDX39B RN7SL535P HSPA5-DT PPP2R3C RPUSD3 AC090970.2 SH3RF3 IFRD2 ENSG00000279212 SMIM15 RBM12 DDX19A-DT LINC03014 MRPS14 NFKBID RRM2B ORC4 TLCD3B BLM GPR155
ENSG00000236514 DRC3 NPLOC4 ENSG00000273015 RGL2 PCDHB13 GOLGA5 ENSG00000226239 PAFAH2 PLBD1-AS1 ADAT1 SOS1 SNF8 SH3BP1 DARS1-AS1 SLC25A46 TMEM41A GTPBP1 TRIP6 MRPL20 C6orf141 AGL SCAND1 AC008622.2 ZDHHC23
CENPN CEP85 FAHD2A ENSG00000259843 AC074032.1 AL157904.1 POLG-DT ENSG00000258539 CATSPERD ATP1B3 MECR ACBD7 PIH1D2 FAM168B USPL1 EVI5L ZBED8L C6orf52 STXBP5-AS1 ZSWIM3 ENSG00000279613 ILF2 DNM1 KIF9 HEXD
PDE4B ENSG00000224086 AC025766.1 FAM227A DLG5 LMNA TMEM38A LRP5L THAP1 MAF1 SLC35D2 EZR MAP4K5 AC024575.1 PHF11 GCAT PSME2 RRP7A LAMP3 RPS17 SNAP29 ZKSCAN7 VWA8 AK7 MIR3181
GXYLT2 KDM5B YAE1-DT TXLNA AC005618.1 DDX21 ZFP64 SMUG1 ZBTB37 OGG1 AP000692.2 MRE11 CD9 BRPF3 MFF-DT MESP1 ENSG00000270316 LAMC1 CEP44 FUNDC1 PTPRF NEIL3 FZD8 TIMMDC1 PAWRP1
SUSD1 DYNC2H1 TMEM131 ACKR2 AC068389.2 C19orf25 AC079305.3 AL359710.1 AC008750.5 ALG13 WASHC2FP GPC1 TMEM107 BTG1 LINC01356 PIGZ DEDD ARPC5L DHX29 RNF103-CHMP3 SDHAP4 LFNG ADGRF3 BLTP1 TMEM205
TADA2B APBA1 CDC123 TPRKB C2orf42 FBXO22 FUCA2 MACROH2A1 GNAL AC078909.1 COX7A2L BEX3 RNF145 AKAP5 EXT2 FIRRM LOC124904642 TMEM214 PTPN9 PDZRN3 LOH12CR2 GDPD5 PHLDA2 CSTPP1 AL691403.2
GNG7 AC073046.1 ENSG00000224032 SIN3A HAGH ENSG00000279879 PIP5K1B LSM7 LOC105374796 CFAP65 TM7SF2 WDR31 CSNK1E LIG3 LSG1 NAA25 SMIM12 SMAD5 SLC12A6 GPATCH3 AL023806.1 DAB2IP AK1 AC010205.1 RAD9B
DEDD2 ERICH6-AS1 RERE C19orf81 XRCC5 SPICE1 LINC00339 SNHG5 MLX LIAT1 FRMD4A PRRG2 AVEN ZNF770 LDLR LRRC3-DT PUSL1 BIRC3 COPS2 SETBP1 TMA16 ORMDL3 IPO5 SNORA64 TSR3
PCDH12 BRAP ENSG00000283352 GLT8D2 ARFIP2 PDAP1 KLHL7 DOT1L DNAJC3-DT TVP23B RN7SL1 MTA3 ATP6V0E1 APBB2 ZFR RRAGC-DT PLEKHM1 ZNF230 NARF-AS2 ENSG00000238279 ARB2A ENSG00000258999 SS18L1 NPDC1 ENSG00000225760
ENSG00000228323 ZNF35 TPR ARHGAP31-AS1 ACAD11 CSTB ENSG00000259079 CCDC183 TLE2 RPL26L1 ZCCHC8 MPPE1 PTPRK THTPA TNFAIP8 FBXW7 CDX2 ASAH1 CRBN ENSG00000259700 SPAG9 LOC101929609 ENSG00000281620 RECQL PRKRIP1
DCAF8 ENSG00000255292 MRPL10 CLN5 NOXA1 AL441943.1 BBS7 STKLD1 CCNK SAYSD1 ZNF213 NUP85 TRAPPC3 ZC3H7B PEA15 DCAF12 MCRIP2 DYRK4 EIF3D RANBP1 PXN-AS1 TRMU SUGCT ZNF696 ENSG00000260806
GK5 TARBP1 WIPI2 CDHR3 AC245052.1 BRME1 AL645608.1 PGRMC2 NIPSNAP1 ZBTB18 CAP2 RASAL2-AS1 ENSG00000280186 CCNT1 BAD KBTBD6 RNPS1 GRB2 AC079447.1 ATP5PF STUB1 ACTRT3 RCOR2 ENSG00000249650 ENSG00000268133
RPL22L1 ZNF692 RAD23B SRPRB ARHGEF11 WDR82 ACOT8 SERPINH1 PELP1 CEP78 SUCLA2-AS1 TTYH3 ENSG00000156273 IFI16 RNF6 DLG3 PCIF1 DPF1 PPOX PIAS1 SRSF11 NAGPA-AS1 C18orf54 OPHN1 RSPH14
P3H4 PLK1 CCNB2 ENSG00000228274 CENPP RXRA TBC1D19 TIMCC EIF2B2 FANCG CEP55 TPD52 DHFR LOC124904795 SRP14 AC005288.1 FGGY TUBA1B LOC100130612 BEST3 AC087276.2 MISFA TMEM52 SNX25P1 NSRP1
GOLGA4-AS1 NLGN2 TMEM74B CAV2 SYS1-DBNDD2 AC012313.7 UQCC4 CCDC117 IL5 SURF4 FOXO1 DIS3L MAPK8IP3 AC002094.4 MED29 NOXO1 AL136172.1 AHI1-DT CRYGS TLCD4-RWDD3 ZCCHC7 GK C2CD2L ZMIZ2 IKZF3
TTC17 OBSL1 SOCS4 ZNF566-AS1 SYBU DDX51 ZFYVE26 SNX1 MAPKBP1 SLC9A6 RP9P HIPK1 LOC105370103 HEG1 GCNT1 ENSG00000258082 NOM1 MAPK8 NELFA SLC11A2 ISY1 LL0XNC01-250H12.3 MCTS2 MRPL12 MPC1
PLOD3 CD72 STEAP2 IFT140 ARRB1 ENSG00000256950 MOB4 MAIP1 DLG3-AS1 NAMPT-AS1 TULP3 TP53BP2 H1-0 C1orf21 ENSG00000283580 AC114488.3 C1QBP PAX8 MESD BNIP1 PSMC2 SHC1 CKAP2L MATCAP2 RPS19BP1
NELFB TLK2 API5 TMTC3 RNU2-17P APTR SLC35A4 RBM27-POU4F3 AASDH HSF1 ARPIN CDC6 MRPS18C AP3S1 PLEKHG5 SNORD27 SCAMP2 RAB1B CHKB ENSG00000224418 AL358472.4 STYX CCDC88C-DT ENSG00000271380 PRDM1
PAK1 ITFG1 ZNF800 DLX2 AL353803.4 SIRAL1 ZNF575 ARL3 HOXA13 SLC7A6OS MSANTD4 LUC7L ETF1 SGMS1 SLC39A14 HJURP ZNF267 MFN1 ZNF84-DT VPS13D COMMD2 SKIL ZNF789 APOM ENSG00000259863
MAP2K5-DT POLM RGS19 REEP1 CALM2 PANX1 RPL10A AC004233.1 SCAF4 AL021878.2 MT-TF LRIG2-DT UBE2T RNVU1-22 ANP32B PKIG SLC25A45 STARD4 ACO2 ATP5F1A SAP30-DT MIR132 RPSA COA7 SOCS3-DT
MAP3K13 ARL6IP4 MLF2 FOXL1 TRNT1 FAM133B KBTBD8 GTF2F1 GPX8 MRPL33 RFX5 ZBTB34 DFFA ENSG00000233825 PRMT5-DT FMR1-AS1 ZNF395 OSBPL5 SPTAN1 AAGAB TXN2 CCDC28A PYCR1 TRMT1L EIF4E2
L3MBTL3 TXNRD1 HOOK3 ZNF565 CAMK2N2 DNMT3B NSMCE4A CRADD STX16-NPEPL1 AC090360.1 TMC5 ARHGEF39 DCAF13 MSI2 KIAA1586 KATNBL1 BAP1 RNGTT ACOX3 PSENEN ZNF844 AK8 R3HDM1 OTUD6B SRSF9
NEK4 MON1A IFRD1 PDXDC2P ENSG00000261202 DPY19L1 MYCBP2-AS1 RMC1 ENSG00000281808 AC008686.1 PVR ENSG00000272081 IRS2 GLMN HDAC2 SERAC1 ADCY7 PNPLA8 RABGAP1L ZSCAN26 HRAS VARS2 HMGN1 UCHL3 ANXA2R
FTH1 SKIDA1 ENSG00000264148 BLZF1 PMF1-BGLAP DSG2 MBTPS1 MIR1538 MIB2 PLEKHH1 NUP42 POU2F1 LAMTOR2 CENPM SLC16A2 ENSG00000283189 ENSG00000213204 CEPT1 RHOT1 PPP4R3B SRP19 ENSG00000260729 TMEM230 B3GAT1 MBD4
ENSG00000228624 AZIN1 CBX2 ENSG00000279504 JPT2 AC005899.8 AC087289.2 SCLY NR1H2 SMCR8 ZNF407 SCAMP4 PIGO-AS1 SPAG4 CNPPD1 LOC115308161 LSS PCGF3 FAM78A ENSG00000276116 GGN ERBIN INTS10 SPEN-AS1 GGA3
LITAF AL357078.1 TMCC1 ENSG00000163156 ITM2C NFE2L1-DT DOCK6 LTA4H RBIS PRORP INPP5A ENSG00000235316 TBL3 RPS5 LYPD6 LOC101927993 ARL14EP IBA57 ENSG00000105793 LYST PHKA2 ZNF180 EEF1AKMT3 CDCA2 CARS2
ENSG00000270177 ELOF1 ZNF428 OCIAD1 NQO1 RUFY1 TMEM198B SSU72 ENSG00000272772 FAM120A RAB1A SERP1 CISD2 PLA2G12A C11orf68 FTSJ1 AL360012.1 ALKBH3 PREP AP000936.1 DHX33 KRAS PFKFB2 THAP12 TAB2
SNORA10 LINC02453 ZSWIM8 ZNF658 TXNDC11 SETD1B EFL1 PTP4A3 MIR933 MAP7D1 TRPS1 MORN2 TMEM14B-DT HUNK ENSG00000270607 SNORA71D SPRY2 ASNS CD8A SRPK1 ABAT MFHAS1 TTI1 TUT1 ENSG00000228265
RPS10 GINS4 MLXIP SNORA65 ANKRD17 ENSG00000255234 ZBTB7B CFAP96 LOC105369728 MYL11 GDAP2 ZNF564 SRGAP2B WHR1 SRP14-DT SNORA26 ENSG00000256248 VCF1 ZNF691-DT BRD1 LOC101929270 MED14 RABGEF1 SNRPE RBM14
CCDC34 CDC42 FNTB ZNF598 OAZ1 ENSG00000283635 SIRT2 ENSG00000258186 SPNS1 CDKN2C ENSG00000259115 RNF144B EIF4ENIF1 CD99P1 SNX5 JADE2 FAM149A PRIM1 HK2-DT ZNF589 ZNF747-DT NXF1 DIS3 PSEN2 BCL7C
NDUFS3 MANEAL ARIH2 KCTD15 COX6B1 BAZ1A ZNF516-DT SAP30L FOXO3 RPUSD2 INCA1 RSL1D1 ELOA PIGK TMEM219 ENSG00000238164 ENSG00000133961 JAGN1 AF213884.3 RARS1 ZNF25-DT TIGD3 ENSG00000258957 WARS1 YJU2
MDC1 ROCK1 HDHD2 ENSG00000232022 FAIM MIR152 PPIC SIAH2 VWA8-AS1 TASP1 PGAP2 YES1 UBE2G2 RPL27 INO80B OAZ3 KCNN4 PRPF31 ENSG00000249898 HEATR5A-DT PBLD MIR5695 AC018653.3 ENSG00000283186 KHDC4
TAB1 DOCK7 ZRANB2-DT IFITM2 ENSG00000260774 USP10 G0S2 UPF2 TIGD6 MTA1 TMEM120A C12orf60 NIBAN2 SEPTIN8 SASH1 SLC16A5 TRMT61A PRR19 CCNL2 LAMP1 LINC00881 H1-10 RIMKLA RPS20 PPP6C
DDIT4 ARNT MRPL27 ZNF398 OS9 MAGOHB H3C7 BTG2-DT ROM1 FBXO33 Metazoa_SRP CD164 SNORA78 DLG4 NFKB1 MRPL2 GGCTP1 SF1 WDR77 SCAMP1-AS1 GCH1 ENSG00000256591 POLR2H LIF ERMARD
ENSG00000256030 ENSG00000223791 DGKQ TMEM232 BORCS8 HSD17B11 PSMA3-AS1 NAE1 PIGU CLUH ZNF544 HSD11B1-AS1 DPH6-DT TPM3P9 ENSG00000278077 PURG INTS6L-AS1 PELI3 XRCC1 HM13-AS1 IFT80 APPBP2 NCBP2L ARNT2-DT DAGLA
ZNF321P MYCBP2 PNN FAM193A RPL30 WDR6 DUSP18 DIABLO SCARNA13 AL109614.1 PCBP1-AS1 HCG25 ZNF850 DGKI SLC36A1 ENSG00000217801 TES CLPB ARV1 TRMT61B ENSG00000277142 RCBTB2 MIR4727 RARRES1 CAMKMT
MSI1 EHD1 LRP4-AS1 ENSG00000235151 TPP2 ACCS POR TIPIN CENPH XPO5 CCDC82 ACADVL ZDHHC6 BST2 TGS1 RNU6-1 CDC42EP2 DENND3 ULBP1 M6PR LMF2 B3GALT6 YIPF1 TPGS2 ARHGEF18
MIR203A ARID1A LINC02987 ENSG00000267905 ENSG00000274760 PRKCG FKBP9 TXNRD2 AL391262.1 UCP2 GLMP CATIP-AS1 AC134043.2 ZDHHC18 SORBS3 TRAPPC10 ENSG00000259467 BAG6 Z95114.4 CHCHD6 SEC24A ENSG00000283411 GPHN LOC124904411 C21orf91
ETFDH SGTB LINC02210-CRHR1 PFKFB3 SPINT1-AS1 PIK3CB CCDC28B RNU4-2 TEDC1 EIF2B3 SHC2 SLC30A6-DT PSMB6 ENSG00000273129 SPTBN4 PTPMT1 COX20 SNORD14B ALDH2 TENT4A ADNP2 ENSG00000278050 MYO10 SIGMAR1 TJP1
WFDC3 DYNLL1 PLS3 SEPTIN4 PIGW GCN1 HECTD2 ENSG00000275630 CD276 LYSET YTHDF1 ENSG00000258384 CRIM1 SNORD33 BAG5 ORC6 BUD23 NEK2 AC074212.1 ENSG00000264070 RBM5 MIR6089 HNRNPL NDUFC1 GNAQ
PCID2 AP3S2 RHOU SYVN1 MCU IDUA CKAP5 LOC105371062 MAP3K9 DYNC2I1 TIMM44 AURKA NEK10 IKBIP TXLNB SQLE-DT PSMC3 EP300 BEND3
